# narcolepsy

Organism: Drosophila melanogaster
Source: Alliance of Genome Resources disease annotations
Evidence codes: IEA electronic annotation

A sleep disorder that involves an excessive urge to sleep at inappropriate times, such as while at work.

Associated genes (1):
- CG2201 (uncharacterized protein): implicated via orthology, IEA based on CHKB (Hsa)

Identifier: DOID:8986
Synonyms: Gelineau's Syndrome; Gelineau's syndromes; Gelineau Syndrome; Narcoleptic Syndrome; Narcoleptic Syndromes; paroxysmal sleep
Parent terms: is a recurrent hypersomnia
